Organism: Mus musculus
Source: Gene Ontology annotations
Aspect: biological process
Evidence codes: IDA direct assay; IEA electronic annotation; IMP mutant phenotype; ISO sequence orthology; ISS sequence or structural similarity

Genes annotated directly (8):
- Taok3 (TAO kinase 3): involved in, IMP PMID:37400834
- Zbtb46 (zinc finger and BTB domain containing 46): acts upstream of or within, IMP (negatively regulates macrophage differentiation) PMID:22615127
- C1qc (complement component 1, q subcomponent, C chain): involved in, IEA; ISO
- Gata2 (GATA binding protein 2): acts upstream of or within, IDA PMID:16254139
- Thoc5 (THO complex 5): acts upstream of or within, IDA PMID:10597251
- Adipoq (adiponectin, C1Q and collagen domain containing): involved in, ISS; IEA; ISO
- Qki (quaking, KH domain containing RNA binding): involved in, ISS; ISO
- Ptpn2 (protein tyrosine phosphatase, non-receptor type 2): involved in, IMP PMID:16705167

GO term: negative regulation of macrophage differentiation
Any process that stops, prevents, or reduces the frequency, rate or extent of macrophage differentiation.
Identifier: GO:0045650
Synonyms: down regulation of macrophage differentiation; down-regulation of macrophage differentiation; downregulation of macrophage differentiation
Parent terms: is a negative regulation of myeloid leukocyte differentiation; is a regulation of macrophage differentiation
Regulates: negatively regulates macrophage differentiation
